microRNA: hsa-miR-23b-3p (part 1 of 3)
Species: Homo sapiens
Database: DIANA-TarBase v9

Targets supported by Biotin-Microarrays (1):
- SMAD3 (SMAD family member 3)

Targets supported by Biotin-Microarrays, HITS-CLIP (1):
- PTEN (phosphatase and tensin homolog)

Targets supported by Biotin-Microarrays, HITS-CLIP, Immunohistochemistry, Luciferase Reporter Assay, PAR-CLIP, Western Blot (1):
VHL

Targets supported by Biotin-Microarrays, HITS-CLIP, Luciferase Reporter Assay, Microarrays, PAR-CLIP, Western Blot (1):
- CHUK (component of inhibitor of nuclear factor kappa B kinase complex)

Targets supported by Biotin-Microarrays, HITS-CLIP, Microarrays, PAR-CLIP (1):
- SPRY2 (sprouty RTK signaling antagonist 2)

Targets supported by Biotin-Microarrays, HITS-CLIP, PAR-CLIP (4):
- LPP (LIM domain containing preferred translocation partner in lipoma)
- YES1 (YES proto-oncogene 1, Src family tyrosine kinase)
- MET (MET proto-oncogene, receptor tyrosine kinase)
- SMAD5 (SMAD family member 5)

Targets supported by Biotin-Microarrays, HITS-CLIP, PAR-CLIP, RNA-Seq (1):
- PAK2 (p21 (RAC1) activated kinase 2)

Targets supported by Biotin-Microarrays, HITS-CLIP, Western Blot (1):
- MAP3K1 (mitogen-activated protein kinase kinase kinase 1)

Targets supported by CLASH (5):
ITFG1 AP4B1 CRKL PPARGC1B C11orf68

Targets supported by CLASH, HITS-CLIP (3):
IFT38, AMOTL1, SLC9A6

Targets supported by CLASH, HITS-CLIP, PAR-CLIP (4):
- KANSL1 (KAT8 regulatory NSL complex subunit 1)
- TNRC6B (trinucleotide repeat containing adaptor 6B)
- RMND5A (required for meiotic nuclear division 5 homolog A)
- CDC20 (cell division cycle 20)

Targets supported by CLASH, HITS-CLIP, PAR-CLIP, RNA-Seq, qCLASH (1):
- PSAP (prosaposin)

Targets supported by CLASH, PAR-CLIP (1):
EEF1A1

Targets supported by CLASH, qCLASH (2):
GNS, MT-CO1

Targets supported by Chimeric fragments (3):
- FAM168B (family with sequence similarity 168 member B)
- KMT2E (lysine methyltransferase 2E (inactive))
- MTNAP1 (mitochondrial nucleoid associated protein 1)

Targets supported by Chimeric fragments, HITS-CLIP (4):
AKAP11, KDM6A, MATR3, MAVS

Targets supported by Chimeric fragments, HITS-CLIP, Microarrays (1):
- ZNF569 (zinc finger protein 569)

Targets supported by Chimeric fragments, HITS-CLIP, Microarrays, PAR-CLIP (1):
- YOD1 (YOD1 deubiquitinase)

Targets supported by Chimeric fragments, HITS-CLIP, PAR-CLIP (9):
- CCNT2 (cyclin T2)
- NUFIP2 (nuclear FMR1 interacting protein 2)
- PKIA (cAMP-dependent protein kinase inhibitor alpha)
- HAPSTR1 (HUWE1 associated protein modifying stress responses)
- CDS2 (CDP-diacylglycerol synthase 2)
- TOP2B (DNA topoisomerase II beta)
- SPTY2D1 (SPT2 chromatin protein domain containing 1)
- FNBP1L (formin binding protein 1 like)
- CNOT8 (CCR4-NOT transcription complex subunit 8)

Targets supported by Chimeric fragments, HITS-CLIP, PAR-CLIP, RNA-Seq (3):
- NUCKS1 (nuclear casein kinase and cyclin dependent kinase substrate 1)
- ATXN7L3B (ataxin 7 like 3B)
- TMEM245 (transmembrane protein 245)

Targets supported by Chimeric fragments, HITS-CLIP, RNA-Seq (2):
- NFE2L2 (NFE2 like bZIP transcription factor 2)
- SLC38A1 (solute carrier family 38 member 1)

Targets supported by Chimeric fragments, HITS-CLIP, qCLASH (1):
- ZBTB33 (zinc finger and BTB domain containing 33)

Targets supported by Chimeric fragments, Microarrays (1):
MIS18A

Targets supported by Chimeric fragments, Microarrays, PAR-CLIP (1):
C2orf69

Targets supported by Chimeric fragments, PAR-CLIP (7):
TUSC2, PRIM1, BCL2, ZNF217, SUB1, ALAS1, TNRC6A

Targets supported by HITS-CLIP (2570):
A1BG, A2M, AAAS, AAMDC, AARS2, AASDH, AASDHPPT, ABCA2, ABCA5, ABCB7, ABCC8, ABCC9, ABCD4, ABCF2-H2BK1, ABHD13, ABHD14A-ACY1, ABHD2, ABLIM3, ABR, ACAA2, ACACA, ACACB, ACAD9, ACAP2, ACBD7,
ACE, ACER3, ACIN1, ACO2, ACOX1, ACSL6, ACTN2, ACTR3B, ACVR1, ACVR1B, ACVR1C, ACY1, ADA2, ADAM10, ADAM17, ADAM22, ADAM23, ADAMTS15, ADAMTS19, ADAMTS4, ADAMTS6, ADAMTS9, ADAT1, ADCY2, ADCY6,
ADD1, ADD3, ADGRB3, ADGRF5, ADGRG2, ADGRL2, ADGRL3, ADGRV1, ADM, ADO, ADORA2B, ADSL, ADSS2, AFF2, AFG3L2, AGA, AGFG1, AGGF1, AGO4, AGPS, AHCYL1, AHCYL2, AIMP1, AK6, AKAP1,
AKAP6, AKAP9, AKR7A2, AKT3, ALB, ALCAM, ALDH1L2, ALDH2, ALDH4A1, ALDH6A1, ALDH9A1, ALG10B, ALG12, ALMS1, ALPL, AMBRA1, AMD1, AMER1, AMMECR1L, AMPH, ANGEL1, ANK2, ANK3, ANKFY1, ANKHD1,
ANKHD1-EIF4EBP3, ANKIB1, ANKRA2, ANKRD12, ANKRD17, ANKRD18A, ANKRD26, ANKRD27, ANKRD36C, ANKS1B, ANPEP, ANTXR1, ANTXR2, ANXA6, AP4E1, AP4M1, AP5M1, APBA1, APBB1, APBB2, APCDD1, APEH, APEX1, APEX2, APLP1,
APOBEC2, APOLD1, ARAP2, ARCN1, ARF6, ARFGAP3, ARFGEF3, ARFIP1, ARHGAP11A-SCG5, ARHGAP12, ARHGAP20, ARHGAP21, ARHGAP31, ARHGAP32, ARHGAP33, ARHGAP5, ARHGEF12, ARHGEF7, ARHGEF9, ARID2, ARID3B, ARIH1, ARL4A, ARL8A, ARLN,
ARMC1, ARMCX3, ARNT, ARNT2, ARPC1B, ARPP21, ARRDC3, ARRDC4, ARSB, ARSJ, ARSK, ASCC3, ASPM, ASTE1, ASTN1, ASXL3, ATAD1, ATAD2B, ATAD5, ATF6B, ATG12, ATG2B, ATG4B, ATL1, ATL2,
ATL3, ATMIN, ATP10D, ATP11B, ATP1B3, ATP2A1, ATP2B1, ATP2B2, ATP2B4, ATP2C1, ATP6V0D2, ATP6V1G1, ATP8A1, ATP8A2, ATP8B4, ATP9B, ATR, ATRN, ATRNL1, ATRX, ATXN2, ATXN7, AUP1, B3GALNT1, B3GALNT2,
B3GALT1, B3GALT5, B4GALT2, B4GALT6, BACH1, BACH2, BAG1, BAIAP2, BAIAP3, BANP, BARD1, BBS1, BBS10, BBS7, BCAN, BCAR1, BCL11B, BCL6, BDKRB2, BDP1, BEND4, BEND6, BEX5, BICD1, BICRAL,
BIN1, BIRC6, BIVM, BLOC1S5, BLTP3B, BLZF1, BMAL1, BMI1, BNC1, BORCS8-MEF2B, BPNT1, BRAF, BRCA1, BRD10, BRD8, BRI3BP, BRMS1, BRMS1L, BSN, BTBD7, BTBD8, BTG3, BUB1, C17orf113, C1orf115,
C1QL3, C1QTNF4, C3orf18, C3orf70, C4orf33, C5orf24, C8orf44-SGK3, CA2, CA8, CACNA1A, CACNA1C, CACNA1H, CACNA2D1, CACNB2, CACNB4, CADM2, CADPS, CALU, CAMK1D, CAMK2A, CAMSAP1, CAMSAP2, CAPN7, CARMIL1, CARNMT1,
CASP1, CASTOR1, CAVIN2, CBLB, CBLN4, CBX3, CCDC110, CCDC117, CCDC126, CCDC138, CCDC186, CCDC25, CCDC50, CCDC6, CCDC66, CCDC71L, CCDC80, CCDC82, CCDC85A, CCDC88A, CCDC91, CCNA1, CCNB2, CCNDBP1, CCNH,
CCNJ, CCNL2, CCNY, CCNYL1, CCP110, CCPG1, CCSER1, CD163, CD2AP, CD55, CDADC1, CDC42SE2, CDC50B, CDC5L, CDCA7, CDH11, CDH2, CDH20, CDK13, CDK14, CDK5RAP1, CDKL2, CDKL5, CEMIP, CENPK,
CENPQ, CEP135, CEP170, CEP19, CEP20, CEP250, CEP44, CEP68, CEP70, CEP78, CEP85L, CEP95, CERS4, CERT1, CFAP251, CFAP44, CFAP97, CFB, CFDP1, CFH, CHD5, CHEK1, CHGB, CHID1, CHL1,
CHMP4A, CHPT1, CHRNA5, CHST15, CHST7, CHSY3, CILK1, CIP2A, CIRSR, CISH, CKLF, CKLF-CMTM1, CLASP1, CLCN3, CLCN5, CLCN7, CLDND1, CLGN, CLIC4, CLIP1, CLMP, CLOCK, CLPB, CLPTM1L, CLSPN,
CLSTN2, CLVS2, CMKLR2, CNBP, CNOT11, CNOT6, CNOT6L, CNST, CNTN1, CNTN2, CNTN3, CNTN5, CNTNAP2, CNTNAP5, COBL, COIL, COL12A1, COL14A1, COL18A1, COL1A1, COL4A1, COL4A5, COL5A2, COL6A3, COLGALT2,
COMT, COPA, COPS8, COPZ1, CORO1B, CORO2B, COX15, COX20, CPA4, CPB1, CPEB3, CPLANE1, CPNE5, CPNE6, CPSF2, CPSF3, CPSF6, CRACD, CRB1, CRBN, CREG2, CRIPT, CRNKL1, CRY1, CRYAB,
CRYBG3, CSGALNACT2, CSMD1, CSMD2, CSMD3, CSNK2A3, CSRNP2, CSRNP3, CSRP2, CSRP3, CSTF1, CTDSPL, CTDSPL2, CTHRC1, CTNNBIP1, CTNND2, CTNS, CTSB, CTSH, CTSS, CTSZ, CTTNBP2NL, CUEDC1, CUL3, CUZD1,
CXXC5, CYB561, CYB561A3, CYBB, CYP4X1, CYRIA, CZIB, DAAM1, DACH1, DBNDD2, DCAF10, DCAF12L2, DCAF8, DCC, DCDC2, DCHS1, DCHS2, DCLK1, DCUN1D1, DCUN1D4, DCUN1D5, DCX, DDA1, DDX20, DDX25,
DDX46, DDX5, DDX50, DDX52, DDX6, DENND10, DENND11, DENND1A, DENND2C, DENND4A, DENND5B, DEPDC1B, DERL1, DERPC, DFFA, DGCR2, DGCR8, DGKB, DHCR7, DHTKD1, DHX16, DHX30, DHX33, DHX35, DHX36,
DIAPH3, DIP2C, DIRAS1, DIS3, DIS3L, DIXDC1, DLG2, DLG3, DLGAP2, DLST, DLX1, DMPK, DMWD, DMXL1, DMXL2, DNAAF11, DNAAF5, DNAH10, DNAH5, DNAJA2, DNAJB11, DNAJB5, DNAJC10, DNAJC18, DNAJC5G,
DNAJC6, DNER, DNM1L, DNM3, DNTTIP2, DOCK1, DOCK11, DOCK8, DOCK9, DOK5, DOK6, DOP1A, DPF3, DPP8, DPY19L1, DPY19L4, DPYSL2, DRAM2, DRC11L, DRG2, DROSHA, DSCAML1, DSG2, DSG4, DSP,
DSTN, DSTYK, DTD1, DTD2, DTNA, DTWD1, DTX3, DUS1L, DUS2, DVL3, DYNC1LI1, DYNC1LI2, DYNC2H1, DYSF, DZIP3, EARS2, EBF1, EBF3, ECD, ECH1, ECPAS, EEF1A2, EEF1AKMT2, EEF1AKMT4, EEF1AKMT4-ECE2,
EEF1G, EFCAB11, EFEMP1, EFHD1, EFNA5, EFNB2, EFR3A, EGLN2, EGR1, EGR3, EIF1AX, EIF2B4, EIF3E, EIF3H, EIF3M, EIF4E, ELAPOR1, ELAPOR2, ELF2, ELK4, ELMOD1, ELMOD2, ELOVL4, ELOVL6, ELOVL7,
ELP1, EMC1, EMILIN2, EMILIN3, EML1, EML4, ENDOD1, ENO2, ENOPH1, ENPP1, ENPP2, ENPP4, ENSG00000111780, ENSG00000167774, ENSG00000173366, ENSG00000203546, ENSG00000241489, ENSG00000244255, ENSG00000248751, ENSG00000249773, ENSG00000250644, ENSG00000254673, ENSG00000254692, ENSG00000255508, ENSG00000255639,
ENSG00000256349, ENSG00000256825, ENSG00000256861, ENSG00000257921, ENSG00000258465, ENSG00000258539, ENSG00000258790, ENSG00000259522, ENSG00000260170, ENSG00000260371, ENSG00000260643, ENSG00000261611, ENSG00000264187, ENSG00000264813, ENSG00000266076, ENSG00000266086, ENSG00000267022, ENSG00000267168, ENSG00000267318, ENSG00000267561, ENSG00000267699, ENSG00000268083, ENSG00000268173, ENSG00000268533, ENSG00000271741,
ENSG00000272617, ENSG00000272772, ENSG00000272897, ENSG00000272921, ENSG00000273398, ENSG00000275163, ENSG00000283149, ENSG00000283189, ENSG00000283201, ENSG00000283321, ENSG00000283563, ENSG00000283761, ENSG00000283782, ENSG00000284431, ENSG00000284461, ENSG00000284512, ENSG00000284776, ENSG00000284820, ENSG00000284989, ENSG00000285130, ENSG00000285238, ENSG00000285253, ENSG00000285854, ENSG00000285943, ENSG00000286001,
ENSG00000286098, ENSG00000286132, ENSG00000286165, ENSG00000286235, ENSG00000286239, ENSG00000286268, ENSG00000288000, ENSG00000288683, ENSG00000288684, ENSG00000288699, ENSG00000288710, ENSG00000288725, ENSG00000288841, ENSG00000289503, ENSG00000289685, ENSG00000289690, ENSG00000289695, ENSG00000289697, ENSG00000290149, ENSG00000290263, ENSG00000290315, ENSG00000291239, ENY2, EPB41L2, EPB41L3,
EPB41L4A, EPG5, EPHA4, EPHA5, EPHA6, EPHA7, EPHB1, EPHB2, EPM2AIP1, EPRS1, EPS8, ERAP1, ERC1, ERCC6, ERCC6L2, ERGIC2, ERI2, ERICH3, ERLIN2, ERMN, ERO1B, ERP29, ERP44, ESYT2, ETFB,
ETNPPL, ETV1, ETV3, EVC2, EVI2A, EXOC1, EXOC2, EXOC3, EXOC4, EXOC5, EZH2, F2R, FAAH, FABP1, FADD, FAHD2B, FAM107B, FAM131B, FAM135A, FAM135B, FAM13B, FAM149B1, FAM169A, FAM171B, FAM24B-CUZD1,
FAM8A1, FANCD2, FANCM, FAR1, FARSB, FAT3, FAT4, FAXC, FBH1, FBL, FBLN1, FBXO10, FBXO11, FBXO32, FBXO34, FBXO38, FBXO7, FBXW2, FCHO2, FDFT1, FDX1, FEM1C, FER, FERMT2, FERRY3,
FGB, FGD4, FGF1, FGF13, FGF14, FGF7, FGFR1, FGFR2, FGFR3, FGL2, FIG4, FILIP1, FKBP10, FKBP5, FKTN, FLOT1, FLOT2, FLRT2, FLVCR1, FMN2, FNDC4, FNDC5, FOLH1, FOLR2, FOSB,
FOXA1, FOXC2, FOXF2, FOXO3, FOXO3B, FOXO4, FOXP1, FOXP2, FOXQ1, FOXRED1, FRAS1, FRMD4A, FRRS1L, FRY, FRYL, FRZB, FST, FUBP1, FUCA1, FUNDC2, FUT9, FXYD6-FXYD2, FYN, FZD3, FZD4,
G2E3, GABBR2, GABPB2, GABRA4, GABRB2, GABRB3, GADD45A, GALC, GALK1, GALNT10, GALNT12, GALNT9, GAN, GAP43, GARRE1, GATB, GATC, GBP3, GCC2, GCOM1, GCSH, GDAP2, GDF10, GEMIN5, GET1-SH3BGR,
GGCT, GGNBP2, GID8, GIMAP4, GJA1, GK, GLCCI1, GLDN, GLE1, GLIS3, GM2A, GMEB1, GMEB2, GMPR2, GNB4, GNL1, GNPAT, GNPNAT1, GOLGA8A, GOLM2, GOLT1B, GON4L, GORASP2, GPAT3, GPATCH2L,
GPBP1L1, GPC4, GPCPD1, GPD1, GPD1L, GPD2, GPHN, GPR12, GPR146, GPR151, GPR176, GPR180, GPR37, GPRASP1, GPRASP2, GPRC5B, GPX7, GRAMD2B, GRIA2, GRIA3, GRID2, GRIN1, GRIN2A, GRIN2B, GRM5,
GRM7, GRSF1, GSAP, GSPT2, GSR, GSS, GSTCD, GSTM3, GTF2E2, GTF2H1, GTF3C1, GTF3C2, GUCY1A1, GUCY1B1, GUF1, GZF1, H4C14, H4C5, H4C6, HACD2, HACL1, HADHA, HADHB, HARBI1, HARS2,
HAUS1, HBP1, HCN3, HDAC4, HDAC9, HDC, HDDC2, HDX, HEATR1, HEATR3, HEATR5B, HECA, HEG1, HELZ, HERC1, HERPUD1, HEXIM1, HFE, HHIP, HIF3A, HINFP, HIVEP2, HLA-E, HLTF, HMCN1,
HMG20A, HMGB3, HMGCLL1, HNRNPA0, HNRNPA1, HNRNPLL, HNRNPUL2-BSCL2, HOMER1, HOXC11, HPCA, HPCAL4, HPS3, HPSE, HRK, HS2ST1, HS3ST5, HS6ST3, HSCB, HSD17B7, HSDL2, HSPA14, HSPD1, HTR2A, IAH1, IBTK,
IER2, IFI30, IFI6, IFNAR2-IL10RB, IFT27, IFT74, IGDCC3, IGF1R, IGFBP5, IGFBP6, IGSF8, IHO1, IKBKB, IKZF2, IKZF5, IL18BP, IL6ST, IMP4, IMPACT, INA, ING1, INO80, INO80B-WBP1, INPP5A, INPP5F,
INPPL1, INSIG2, INSYN1, INTS10, INTS2, INTS6, INTS7, INTS8, INTU, IPO11, IPO8, IPO9, IPPK, IQSEC2, IQSEC3, IRF2BP1, IRGQ, IRX2, ISCA2, ISLR, ITGA1, ITGA2, ITGA7, ITGAV, ITGB1BP2,
ITGBL1, ITIH5, ITM2C, ITPR1, ITPRIP, ITPRIPL2, ITSN1, IVNS1ABP, IWS1, JADE1, JAKMIP2, JAM3, JARID2, JDP2, JMY, JPH1, KALRN, KANK1, KANSL1L, KBTBD8, KCND3, KCNH1, KCNH7, KCNIP4, KCNK10,
KCNMA1, KCNMB4, KCNN2, KCNQ3, KCNQ5, KCNRG, KCNS1, KCTD1, KCTD12, KCTD20, KCTD3, KDM1A, KDM1B, KDM5A, KDM5B, KDM5D, KDM6B, KDR, KHDRBS3, KHNYN, KIAA0232, KIAA0586, KIF11, KIF16B, KIF1A,
KIF20A, KIF2A, KIF2C, KIF5A, KIF5C, KIF9, KIRREL3, KIT, KIZ, KLF12, KLF7, KLHL11, KLHL2, KLHL24, KLHL42, KLK6, KRAS, KRT17, KSR1, KSR2, KTN1, KYAT1, L1CAM, L3MBTL1, L3MBTL2,
LAMA2, LAMA4, LAMA5, LAMB1, LAMP1, LANCL1, LANCL2, LANCL3, LARGE1, LARP7, LARS1, LCORL, LDB2, LDB3, LEPR, LGR4, LHFPL5, LIG3, LIG4, LIMCH1, LIMK2, LIN52, LINGO2, LMBRD2, LMF1,
LMO3, LMO7, LNX1, LOC122539214, LOC127903862, LOC128125822, LOXL2, LPAR1, LPCAT2, LPCAT4, LPGAT1, LRBA, LRFN5, LRIG1, LRIG2, LRP1B, LRP4, LRP8, LRPPRC, LRRC1, LRRC2, LRRC34, LRRC40, LRRC42, LRRC4C,
LRRC57, LRRC7, LRRN1, LRRTM2, LRRTM3, LRRTM4, LRTM2, LSM11, LSS, LTBP1, LTV1, LURAP1, LYPLA1, LYZ, LZTFL1, LZTS3, MADD, MAGEE1, MAGI1, MAGI2, MAGI3, MAGOHB, MAGT1, MAMDC2, MAN1B1,
MAN2A1, MAN2A2, MANF, MANSC1, MAOA, MAP1A, MAP2, MAP2K1, MAP2K4, MAP2K6, MAP3K12, MAP3K20, MAP3K21, MAP3K3, MAP3K8, MAP3K9, MAP7, MAP7D2, MAP9, MAPK1, MAPK10, MAPK1IP1L, MAPK9, MAPKBP1, MAPRE2,
MAPRE3, MARCHF5, MARF1, MARK1, MARK2, MATN2, MATN3, MBD3, MBNL2, MBOAT2, MBTD1, MCM10, MCM3AP, MCM6, MCM8, MCMBP, MCTP1, MCTS1, MCTS2, MDFI, MDFIC, MDGA2, MDH1, MDM4, ME1,
ME3, MECOM, MED10, MED12L, MED22, MED25, MED7, MEF2A, MEF2B, MEF2C, MEGF10, MEIS1, MESP1, METTL14, METTL23, METTL3, METTL5, MFF, MFHAS1, MFSD6, MGA, MGAT2, MGAT4A, MGAT4C, MIA3,
MICAL2, MICU1, MICU2, MICU3, MIEF2, MIF, MINDY1, MINDY2, MINDY3, MINK1, MINPP1, MIOS, MIS12, MITD1, MKKS, MKLN1, MLH1, MLH3, MLLT3, MLLT6, MLPH, MLST8, MMACHC, MMADHC, MMGT1,
MMP16, MMP2, MMP3, MMUT, MOBP, MOCOS, MOCS3, MORF4L1, MPC2, MPHOSPH9, MPPE1, MRC2, MRPL10, MRPL22, MRPL35, MRPL39, MRPS14, MRPS33, MRPS35, MRS2, MRTFB, MSANTD3-TMEFF1, MSANTD7, MSH3, MSI1,
MSL1, MSRB3, MSTN, MTDH, MTF2, MTHFS, MTMR11, MTMR12, MTMR7, MTR, MTREX, MTSS1, MYADML2, MYB, MYBL2, MYEF2, MYLIP, MYO10, MYO16, MYO1D, MYO5C, MYO6, MYOM1, MYOM2, MYRIP,
MYZAP, MZT1, N4BP2, N4BP3, NAA10, NAA35, NAA80, NAALAD2, NACAD, NALCN, NALF1, NAMPT, NAP1L2, NAP1L3, NAPEPLD, NAT10, NAV2, NBEA, NBEAL1, NBN, NCAM1, NCAM2, NCAPH, NCBP1, NCBP3,
NCDN, NCKAP1, NCLN, NCOA4, NCR3LG1, NDC80, NDRG2, NDRG3, NDRG4, NDUFA10, NDUFA3, NDUFA8, NDUFAF4, NDUFAF6, NDUFB5, NDUFB7, NDUFS8, NDUFV2, NEB, NECAP2, NECTIN2, NEDD4, NEDD9, NEFH, NEGR1,
NELL1, NELL2, NEMP1, NEO1, NEUROG2, NEXMIF, NFIL3, NFIX, NFKBIZ, NFX1, NFXL1, NFYB, NHS, NICN1, NIPA1, NIPAL3, NKAP, NKIRAS1, NKTR, NLGN1, NLGN4X, NNT, NOA1, NOAZFP, NOC3L,
NOL11, NOL4, NOMO1, NOMO3, NOP56, NOTCH3, NOVA1, NOVA2, NPC1, NPC1L1, NPEPPS, NPHP3, NPHP3-ACAD11, NPHS2, NPR1, NR1D1, NR2C1, NRAP, NRARP, NRAS, NRBP1, NRG3, NRIP1, NRN1L, NRXN1,
NRXN3, NSL1, NSUN2, NT5DC3, NTAN1, NTN4, NTPCR, NTRK3, NUB1, NUBP1, NUBPL, NUCB2, NUDT11, NUDT21, NUDT3, NUDT4, NUDT5, NUP107, NUP133, NUP153, NUP160, NUP205, NUP210L, NUP43, NUP85,
NUS1, NXPE3, NYAP2, OAF, OAS2, OCIAD1, OCLN, ODF2L, ODR4, OGDH, OGFRL1, OGT, OLA1, OLFM3, OPA1, OPALIN, OPCML, OPTN, ORAI2, ORC4, ORC5, ORMDL1, ORMDL3, OSBPL11, OSBPL1A,
OSBPL3, OSBPL6, OXCT1, P2RY2, P3R3URF-PIK3R3, P4HTM, PABIR2, PAFAH1B1, PAIP1, PAK3, PALM, PAM, PANK2, PAPOLG, PARD3, PARD3B, PARP12, PARP4, PARP8, PBRM1, PCBD2, PCDH11Y, PCDH17, PCDH19, PCDH8,
PCDH9, PCDHA9, PCDHGA6, PCDHGC3, PCDHGC4, PCDHGC5, PCGF1, PCLO, PCNT, PCNX2, PCOLCE, PCP4L1, PCSK1N, PCSK2, PCYOX1, PCYOX1L, PDCD4, PDCD6, PDCD6IP, PDE12, PDE3B, PDE5A, PDE7B, PDGFD, PDGFRA,
PDHA1, PDIA3, PDIK1L, PDK3, PDK4, PDLIM5, PDS5A, PDS5B, PDZD7, PDZD8, PEG3, PELI1, PELO, PEX2, PFDN5, PFKFB2, PFKM, PGAM4, PGRMC2, PHC2, PHF12, PHF20L1, PHF3, PHIP, PHLPP2,
PHTF2, PHYH, PI15, PI4KA, PIAS1, PIAS2, PICALM, PIGF, PIGG, PIGK, PIGM, PIGS, PIK3CB, PIK3CG, PIP, PIP4K2A, PIP4K2C, PITPNC1, PJA1, PJA2, PKD2, PKHD1, PKN2, PKP2, PKP4,
PLAAT3, PLAG1, PLCB4, PLCG1, PLCG2, PLCH1, PLCXD3, PLEKHA2, PLEKHA6, PLEKHA7, PLN, PLP2, PLPBP, PLS1, PLXDC2, PLXNA2, PLXNA3, PMEPA1, PMPCA, PNLIP, PNMA8A, PNO1, PNRC1, POLG, POLQ,
POLR1B, POLR2K, POSTN, POU2F1, PPARG, PPAT, PPFIA1, PPFIA2, PPID, PPIL2, PPIP5K2, PPM1A, PPM1L, PPP1R12B, PPP1R13B, PPP1R16B, PPP1R18, PPP1R9A, PPP2R3A, PPP2R5E, PPP3CB, PPP4R3A, PPP4R3B, PRAG1, PRDM15,
PRDM16, PRDM2, PRDM4, PRDM5, PRELID3B, PREP, PREPL, PREX2, PRICKLE1, PRICKLE2, PRKAR1A, PRKAR2A, PRKAR2B, PRKCA, PRKCB, PRKCD, PRKCE, PRKCG, PRKD3, PRLR, PRMT7, PRMT9, PROCR, PROK2, PRORP,
PROS1, PROSER1, PROSER3, PROX1, PRPF39, PRPF40A, PRPF6, PRR5, PRRC2B, PRRG1, PRSS12, PRSS16, PRUNE1, PRUNE2, PRXL2A, PSG1, PSG2, PSIP1, PSMA1, PSMA5, PSMC5, PSMC6, PSMD12, PSPC1, PTBP3,
PTCH1, PTCHD1, PTGER4, PTGFRN, PTGR2, PTGR3, PTGS1, PTK2, PTK2B, PTN, PTP4A1, PTP4A2, PTPN11, PTPN13, PTPN14, PTPN18, PTPN4, PTPN9, PTPRA, PTPRB, PTPRC, PTPRD, PTPRG, PTPRK, PTPRN,
PTPRO, PTPRU, PTPRZ1, PUM2, PURB, PWP1, PWWP2A, PXK, QNG1, QPCT, QRSL1, QSOX2, QTMAN, QTRT1, R3HDM2, RAB12, RAB1A, RAB20, RAB21, RAB2A, RAB30, RAB33B, RAB39B, RAB3C, RAB3D,
RAB3GAP2, RAB3IP, RAB4B-EGLN2, RAB5IF, RAB9A, RAB9B, RABGAP1, RABGAP1L, RABGEF1, RABGGTB, RABIF, RACGAP1, RAD23A, RAD50, RAD51, RAD51B, RAD51C, RAD54L2, RAI14, RALBP1, RALGAPA2, RALGPS1, RALYL, RAMACL, RANBP3,
RANBP6, RAP1A, RAP1GAP2, RAP2A, RAP2C, RAPGEF4, RAPGEF5, RASA1, RASAL2, RASGEF1A, RB1CC1, RBAK, RBBP9, RBCK1, RBFOX1, RBM12B, RBM24, RBM27, RBM27-POU4F3, RBM28, RBMS1, RBMS3, RCBTB2, RCC1L, RCOR2,
RCOR3, RDH10, REL, RELA, RELN, REPS2, REV1, REV3L, REXO2, RFFL, RFWD3, RFX3, RFX6, RGS17, RHBDD1, RIC1, RIC8B, RICTOR, RIDA, RIF1, RIGI, RIMKLA, RIMS2, RIMS3, RIN2,
RING1, RIOK1, RIT1, RLIM, RMP24, RMP64, RNASEL, RNF14, RNF144A, RNF146, RNF149, RNF152, RNF166, RNF168, RNF169, RNF19A, RNF214, RNF8, RNH1, RNPS1, ROBO1, ROCK1, ROR1, RORB, RPAP3,
RPP14, RPP30, RPS10-NUDT3, RPS19, RPS19BP1, RPS27A, RPTOR, RPUSD2, RRAGC, RRAGD, RRP12, RRP8, RSBN1, RSPO2, RSPRY1, RTF1, RTKN2, RTL10, RTL8B, RTRAF, RUNX1T1, RWDD2A, RYBP, RYR1, RYR2,
S100PBP, SAE1, SAFB2, SALL4, SAMD8, SAMM50, SANBR, SAP30, SATB1, SCAF4, SCAMP1, SCAPER, SCD5, SCFD1, SCG3, SCN1A, SCYL2, SCYL3, SDAD1, SDC2, SDCBP, SDHA, SDHB, SEC16A, SEC23B,
SEC23IP, SEC24A, SEC61G, SECISBP2, SEH1L, SELENON, SELENOP, SEMA3C, SEMA3G, SEMA4F, SEMA5A, SEMA6D, SENP2, SENP3-EIF4A1, SENP5, SENP6, SEPHS1, SEPTIN3, SEPTIN4, SERINC5, SERPINB1, SERPINE2, SERTAD4, SESN1, SESTD1,
SETDB1, SETDB2, SEZ6L, SF3B6, SFMBT1, SFR1, SFT2D1, SFT2D3, SGIP1, SGK3, SGPP1, SH3BGR, SH3PXD2A, SHANK2, SHC4, SHCBP1, SHF, SHMT2, SHROOM1, SIAH2, SIK2, SIMC1, SIRAL1, SIRPA, SIRT1,
SIX2, SLBP, SLC12A3, SLC12A5, SLC15A4, SLC16A14, SLC16A9, SLC17A6, SLC17A9, SLC1A1, SLC1A2, SLC1A3, SLC20A1, SLC22A23, SLC25A13, SLC25A16, SLC25A36, SLC25A4, SLC26A2, SLC26A6, SLC27A3, SLC30A1, SLC30A6, SLC30A9, SLC35B2,
SLC35B4, SLC35C1, SLC35F2, SLC35F5, SLC35G2, SLC36A4, SLC37A1, SLC39A9, SLC40A1, SLC43A3, SLC5A1, SLC60A1, SLC6A11, SLC6A12, SLC6A17, SLC6A6, SLC7A11, SLC7A14, SLC7A6, SLC9A2, SLCO2A1, SLCO3A1, SLCO4A1, SLCO5A1, SLIT1,
SLIT2, SLIT3, SLK, SLMAP, SMAD1, SMARCA1, SMARCB1, SMARCD2, SMC3, SMC5, SMCHD1, SMCO4, SMG6, SMG8, SMIM13, SMIM3, SMNDC1, SMOC2, SMURF1, SNAI2, SNAP91, SNAPC3, SNRNP48, SNRPE, SNTB2,
SNX13, SNX24, SNX4, SNX5, SOCS5, SOCS6, SORBS1, SORBS2, SORT1, SOX6, SPAG5, SPAG7, SPAG9, SPARC, SPAST, SPATA31H1, SPATA7, SPCS3, SPECC1, SPECC1L-ADORA2A, SPHK2, SPHKAP, SPIDR, SPIN1, SPIN4,
SPINT1, SPOCK3, SPOUT1, SPSB4, SPTB, SPTBN2, SPTSSA, SQOR, SREK1IP1, SRGAP1, SRGAP2, SRGAP2C, SRP54, SRPK1, SRR, SS18, SS18L2, SSBP1, SSBP2, SSH1, ST6GALNAC1, STAB1, STAM, STAT5B, STAT6,
STEAP2, STIM1, STK24, STOML2, STON2, STRIP2, STRN, STT3B, STX16, STX1B, STX7, STXBP1, STXBP4, STXBP5, STXBP5L, STXBP6, STYX, SUMO1, SUPT20H, SUPT5H, SUPT7L, SUV39H2, SUZ12, SV2A, SV2B,
SV2C, SVEP1, SVIL, SVOP, SYAP1, SYDE2, SYNE1, SYNJ1, SYNJ2BP-COX16, SYNPR, SYNRG, SYS1-DBNDD2, SYT1, SYT10, SYT13, SYT14, SYT16, SYTL2, SYTL4, SYTL5, TACR1, TADA1, TAF11L11, TAMM41, TANK,
TARBP1, TAS2R4, TAX1BP1, TBC1D12, TBC1D13, TBC1D14, TBC1D15, TBC1D19, TBC1D25, TBC1D4, TBC1D8B, TBC1D9B, TBCK, TBK1, TBX22, TCAF1, TCAP, TCF12, TCFL5, TCP11L2, TDRD3, TEF, TENM1, TENM2, TENM3,
TENT5C, TERF2, TFCP2, TFDP2, TGFA, TGIF2-RAB5IF, TGOLN2, THAP12, THAP2, THBS3, THNSL2, THOC1, THOC2, THRB, THSD7A, THUMPD3, THY1, THYN1, TIA1, TIAM2, TIGD7, TIMELESS, TIMM8A, TIMP4, TIPARP,
TIPRL, TIRAP, TLE4, TM2D3, TMCC3, TMED2, TMED5, TMED7, TMEFF2, TMEM106C, TMEM115, TMEM117, TMEM131L, TMEM135, TMEM144, TMEM168, TMEM170B, TMEM175, TMEM237, TMEM248, TMEM35A, TMEM43, TMEM50B, TMEM59L, TMEM63A,
TMEM80, TMEM87B, TMF1, TMOD1, TMOD2, TMT1A, TMTC1, TMUB2, TMX2, TMX2-CTNND1, TNFRSF11A, TNFRSF1B, TNKS, TNPO3, TNR, TNS3, TOMM22, TOPBP1, TOR1B, TOX, TOX4, TP53BP1, TP53BP2, TPP1, TPP2
